# tympanic membrane disease

Organism: Homo sapiens
Source: Harmonizome dataset DISEASES Text-mining Gene-Disease Association Evidence Scores
Set type: disease
Association: gene-disease associations from automated text-mining of biomedical literature
Measurement: association by text-mining

Genes (20):
- A1BG (alpha-1-B glycoprotein)
- NOTCH1 (notch receptor 1)
- MMP25 (matrix metallopeptidase 25)
- NBPF10 (NBPF member 10)
- HSF4 (heat shock transcription factor 4)
- SPP1 (secreted phosphoprotein 1)
- TLR4 (toll like receptor 4)
- MMP14 (matrix metallopeptidase 14)
- BMP2 (bone morphogenetic protein 2)
- IL6 (interleukin 6)
- CASR (calcium sensing receptor)
- CD68 (CD68 molecule)
- PLAU (plasminogen activator, urokinase)
- MMP1 (matrix metallopeptidase 1)
- TLR2 (toll like receptor 2)
- CSN1S1 (casein alpha s1)
- ALPG (alkaline phosphatase, germ cell)
- ALPP (alkaline phosphatase, placental)
- ALPL (alkaline phosphatase, biomineralization associated)
- CD40LG (CD40 ligand)
